Organism: Homo sapiens
Source: Enrichr library GTEx Tissues V8 2023
Set type: genes expressed above or below average in a tissue or tissue sample
Resource: https://gtexportal.org/home/

Up-regulated or higher (100):
- ABL1 (ABL proto-oncogene 1, non-receptor tyrosine kinase)
- ACTG2 (actin gamma 2, smooth muscle)
- ANKFY1 (ankyrin repeat and FYVE domain containing 1)
- ATP2B4 (ATPase plasma membrane Ca2+ transporting 4)
- BAG2 (BAG cochaperone 2)
- BMP3 (bone morphogenetic protein 3)
- BTC (betacellulin)
- C3orf80 (chromosome 3 open reading frame 80)
- CAB39L (calcium binding protein 39 like)
- CACNA1C (calcium voltage-gated channel subunit alpha1 C)
- CACNA1H (calcium voltage-gated channel subunit alpha1 H)
- CCL11 (C-C motif chemokine ligand 11)
- CDK8 (cyclin dependent kinase 8)
- CHRM2 (cholinergic receptor muscarinic 2)
- CNN1 (calponin 1)
- COL24A1 (collagen type XXIV alpha 1 chain)
- CSRP1 (cysteine and glycine rich protein 1)
- EML1 (EMAP like 1)
- EPHA7 (EPH receptor A7)
- FBXL22 (F-box and leucine rich repeat protein 22)
- FOXF1 (forkhead box F1)
- FOXP2 (forkhead box P2)
- FXYD6 (FXYD domain containing ion transport regulator 6)
- FZD7 (frizzled class receptor 7)
- GDNF (glial cell derived neurotrophic factor)
- GJC1 (gap junction protein gamma 1)
- GLB1L2 (galactosidase beta 1 like 2)
- GLP2R (glucagon like peptide 2 receptor)
- GREM2 (gremlin 2, DAN family BMP antagonist)
- HAND1 (heart and neural crest derivatives expressed 1)
- HAND2 (heart and neural crest derivatives expressed 2)
- HDAC4 (histone deacetylase 4)
- HEPH (hephaestin)
- HOXA13 (homeobox A13)
- HOXB3 (homeobox B3)
- HOXD10 (homeobox D10)
- HOXD11 (homeobox D11)
- HOXD12 (homeobox D12)
- HOXD13 (homeobox D13)
- INAFM2 (InaF motif containing 2)
- KCNMA1 (potassium calcium-activated channel subfamily M alpha 1)
- KCNQ4 (potassium voltage-gated channel subfamily Q member 4)
- KIZ (kizuna centrosomal protein)
- KLHL23 (kelch like family member 23)
- LBR (lamin B receptor)
- LIMS2 (LIM zinc finger domain containing 2)
- LRCH2 (leucine rich repeats and calponin homology domain containing 2)
- LRIG1 (leucine rich repeats and immunoglobulin like domains 1)
- LRRC3 (leucine rich repeat containing 3)
- MAB21L2 (mab-21 like 2)
- MASP1 (MBL associated serine protease 1)
- METTL24 (methyltransferase like 24)
- MID1 (midline 1)
- MRGPRD (MAS related GPR family member D)
- MRGPRF (MAS related GPR family member F)
- MYH11 (myosin heavy chain 11)
- MYLK (myosin light chain kinase)
- MYOCD (myocardin)
- NKX2-3 (NK2 homeobox 3)
- NKX3-2 (NK3 homeobox 2)
- NPY4R (neuropeptide Y receptor Y4)
- NRP2 (neuropilin 2)
- NT5DC3 (5'-nucleotidase domain containing 3)
- NTSR1 (neurotensin receptor 1)
- NXN (nucleoredoxin)
- PDE3B (phosphodiesterase 3B)
- PDE9A (phosphodiesterase 9A)
- PDZRN3 (PDZ domain containing ring finger 3)
- PDZRN4 (PDZ domain containing ring finger 4)
- PGM5 (phosphoglucomutase 5)
- PHOX2B (paired like homeobox 2B)
- PLA2G2C (phospholipase A2 group IIC)
- PLEKHO1 (pleckstrin homology domain containing O1)
- PLXNB3 (plexin B3)
- PNCK (pregnancy up-regulated nonubiquitous CaM kinase)
- PPP1R12B (protein phosphatase 1 regulatory subunit 12B)
- PTBP2 (polypyrimidine tract binding protein 2)
- PTCHD1 (patched domain containing 1)
- PTGFRN (prostaglandin F2 receptor inhibitor)
- PTGS1 (prostaglandin-endoperoxide synthase 1)
- QRFP (pyroglutamylated RFamide peptide)
- RAB23 (RAB23, member RAS oncogene family)
- RNF150 (ring finger protein 150)
- ROR2 (ROR family WNT receptor 2)
- SAXO6 (stabilizer of axonemal microtubules 6)
- SEMA3A (semaphorin 3A)
- SMTN (smoothelin)
- SPOP (speckle type BTB/POZ protein)
- STON1 (stonin 1)
- STON1-GTF2A1L (STON1-GTF2A1L readthrough)
- SYDE2 (synapse defective Rho GTPase homolog 2)
- TACR2 (tachykinin receptor 2)
- TBC1D1 (TBC1 domain family member 1)
- TEAD3 (TEA domain transcription factor 3)
- TES (testin LIM domain protein)
- TIPE1 (TNF alpha induced protein 8 like 1)
- TMEM252 (transmembrane protein 252)
- TMTC2 (transmembrane O-mannosyltransferase targeting cadherins 2)
- TSPAN2 (tetraspanin 2)
- UBXN10 (UBX domain protein 10)

Gene list: Colon - Sigmoid Male 30-39
